microRNA set: GO0051024 positive regulation of immunoglobulin secretion
Species: Mus musculus
Database: miEAA, miRWalk GO mature

microRNAs (2):
mmu-miR-223-3p, mmu-miR-142a-3p
